# PMC4933276 F10

Organism: Homo sapiens
Source: Enrichr library PFOCR Pathways 2023
Set type: genes read from a pathway figure of a published paper
Resource: https://pfocr.wikipathways.org/

Genes (9):
APP, CDC42, CNTFR, DAPK1, JAK2, RAC1, SH3BP5, STAT3, UNC5C

Study: PMC4933276
